microRNA set: GO0006312 mitotic recombination
Species: Homo sapiens
Database: miEAA, miRWalk GO mature

microRNAs (19):
- hsa-let-7b-5p
- hsa-miR-103a-3p
- hsa-miR-1226-3p
- hsa-miR-124-3p
- hsa-miR-186-5p
- hsa-miR-192-5p
- hsa-miR-193b-3p
- hsa-miR-197-3p
- hsa-miR-21-5p
- hsa-miR-210-3p
- hsa-miR-215-5p
- hsa-miR-23b-3p
- hsa-miR-26b-5p
- hsa-miR-296-3p
- hsa-miR-346
- hsa-miR-373-3p
- hsa-miR-7-5p
- hsa-miR-708-5p
- hsa-miR-92a-1-5p
